# glycosphingolipid binding (GO:0043208)

Organism: Rattus norvegicus
Source: miEAA, GO Annotations indirect mature

microRNAs (1):
rno-miR-124-3p
